Gene list: tnfrsf9
Organism: Homo sapiens
Source: Harmonizome dataset GeneRIF Biological Term Annotations
Set type: biological term
Association: gene-biological term associations from literature-supported statements describing functions of genes
Measurement: association by literature curation
tumor necrosis factor receptor superfamily, member 9. The protein encoded by this gene is a member of the TNF-receptor superfamily. This receptor contributes to the clonal expansion, survival, and development of T cells. It can also induce proliferation in peripheral monocytes, enhance T cell apoptosis induced by TCR/CD3 triggered activation, and regulate CD28 co-stimulation to promote Th1 cell responses. The expression of this receptor is induced by lymphocyte activation. TRAF adaptor proteins have been shown to bind to this receptor and transduce the signals leading to activation of NF-kappaB. [provided by RefSeq, Jul 2008] (NCBI Entrez Gene Database, 3604)

Genes (6):
- CCL23 (C-C motif chemokine ligand 23)
- CSF1 (colony stimulating factor 1)
- CXCL13 (C-X-C motif chemokine ligand 13)
- LMO2 (LIM domain only 2)
- TNF (tumor necrosis factor)
- TNFRSF9 (TNF receptor superfamily member 9)
